# positive regulation of phosphatidylinositol 3-kinase/protein kinase B signal transduction

Organism: Xenopus tropicalis
Source: Gene Ontology annotations
Aspect: biological process
Evidence codes: IBA biological aspect of ancestor; IEA electronic annotation; IGI genetic interaction

Any process that activates or increases the frequency, rate or extent of phosphatidylinositol 3-kinase/protein kinase B signal transduction.

Genes annotated directly (3):
- ddx3x (DEAD-box helicase 3 X-linked): acts upstream of or within, IGI (part of neural crest cell development; part of Wnt signaling pathway) PMID:33318149
- extl3 (exostosin like glycosyltransferase 3): acts upstream of or within, IEA
- LOC101735259: acts upstream of or within, IEA

Genes annotated directly: involved in, IBA (23):
vav3 insr pdgfd ryk pdgfb ddr1 radx vav1 igf2 ntrk2 ntrk1 ddr2 igf1 ddr2l gas6 pdgfa tek vav2 axl igf1r ntrk3 igf3 pik3r5

Identifier: GO:0051897
Synonyms: positive regulation of phosphatidylinositol 3-kinase signaling/protein kinase B signal transduction; positive regulation of PI3K-PKB/Akt pathway; positive regulation of PI3K/Akt signal transduction; positive regulation of PI3K/PKB signal transduction
Parent terms: is a regulation of phosphatidylinositol 3-kinase/protein kinase B signal transduction; is a positive regulation of intracellular signal transduction
Regulates: positively regulates phosphatidylinositol 3-kinase/protein kinase B signal transduction
